Organism: Caenorhabditis elegans
Source: WormEnrichr library RNAi Phenotypes WormBase 2018
Set type: genes associated with a phenotype

Genes (37):
C15C8.4, cdc-5L, sbp-1, fat-6, mogs-1, vps-28, ept-1, nspg-3, chat-1, F25H2.4, eps-8, wdr-23, rab-11.1, tpp-2, rege-1, frh-1, sptl-1, unc-120, toc-1, flr-1, abtm-1, H41C03.1, fat-7, nhr-80, gspd-1,
rbm-25, lpd-2, inx-16, col-101, rab-10, rab-11.2, elo-3, cogc-1, tofu-5, elo-2, acy-2, drl-1

Gene set: pale WBPhenotype:0001261
